Organism: Homo sapiens
Source: ChEA3 tissue library, heart
Content: genes co-expressed with the factor in samples of this tissue

Co-expressed genes (300):
MAK16, UTP15, UTP25, ETV6, FSAF1, PARP11, TTC13, NOL8, CLINT1, PSME3, ACTR3, PACRGL, TBP, DCLRE1C, SLC10A7, RHOA, LZTFL1, ODR4, AP3B1, OGFOD1, UPF2, ZBTB14, PPP1R21, BBS7, METTL4,
USP48, RIOK2, ECD, TMEM268, DERL2, MIER1, AIRIM, COX19, ZNF461, PUS10, SLC24A1, ZNF143, MBIP, PLRG1, SNIP1, RNF111, DHDDS, SPA17, IFT54, MSL3, TSLIG2, CTBS, PAK1IP1, EBNA1BP2, TAF2,
POLR1B, IMPACT, ZKSCAN5, DZANK1, RSPRY1, UBE2K, CDK8, SLC4A1AP, ZNF45, GOSR2, RMC1, TIMM10B, SLC35G1, HDAC8, CAPRIN2, PTPN12, INTS14, NSMAF, TGFBRAP1, ZNF222, SMC6, ATF6, CEP19, SLC25A17, CSNK1G3,
TXNRD3, SIRAL1, KIN, MPHOSPH6, CFAP36, ZFC3H1, ZNF561, POLR1C, CDC27, ZFP69, RBM34, OSGIN2, SEC23IP, PARN, RUFY2, ZNF202, TM9SF3, MTMR2, R3HDM1, TMBIM6, COP1, GTF3C3, IFT74, SEC24A, TRIP4,
PTS, APPL2, NUB1, ZNF223, CDKN2AIP, IRAK4, CSPP1, SRPK2, SCFD1, RNFT1, RNF41, GOLGA5, PMS2, HSD17B12, RPS6KC1, YWHAB, TRAPPC13, TANK, MBD4, FBXO28, GTF2H3, CCDC47, COPS2, DDX47, THRAP3,
TFB2M, AREL1, PGM2, ABI1, ANKDD1A, UBE3C, LCA5, NDEL1, SAAL1, SPAG1, FAM13B, ZNF621, RNF6, UBLCP1, ZNF18, DNAJC16, RECQL, LEMD3, RFT1, TMEM181, THOC5, ZNF182, RBBP5, RABGEF1, MED1,
NBR2, NEK11, THUMPD2, MTRR, TRIT1, DROSHA, PPP2R2A, GTPBP4, DCAF10, ZNF234, C12orf43, OCRL, TDRD7, C2orf42, CWF19L2, AIMP1, NOM1, ITSN1, RAB22A, CEP164, DNAJC24, TRAPPC10, SMG8, NHS, MSH3,
HBS1L, NDE1, PRPF4, ARFIP1, SLC25A32, RAB23, CTR9, TERF2, CANX, HAUS8, SUPT20H, AP4E1, RABEP1, FARP2, SRPK1, NEMF, ZDHHC9, BIVM-ERCC5, NKRF, WAC, SLC16A4, ZNHIT6, FKTN, AHCYL1, PSMD5,
TLK1, TRIM32, ALKBH8, ALG8, DZIP1, GNAQ, DCAF4, TTC21A, MTDH, CNN3, XPOT, RNGTT, NFKB1, COG6, NSF, LRRC27, LUZP1, LATS2, ZNF2, TRNAU1AP, ALKBH3, UMPS, NOX4, RIT1, GORASP2,
WWC2, SDAD1, GOLPH3L, ZSWIM6, AC084219.2, LARS1, AMN1, PRKD1, ZNF473, RIGI, CDV3, RMDN3, PPP1R8, ZFP1, PIGF, CLNS1A, ZBED11, SUSD1, MED23, PRDM15, NSMCE2, DHX40, CREB3, SYNRG, PKP4,
TMEM217, BCCIP, VPS4B, EEA1, ATOX1, SYNJ2, ZNF229, IARS1, ZNF285, NHEJ1, NUAK1, RMP64, CARS1, ZFP69B, CD2AP, NIPA2, NUP88, MTM1, FRRS1, PAXIP1, MPHOSPH10, TMEM39A, WDR75, MTHFD2, RP11-449H3.3,
PIP5K1A, KRT80, EXTL2, HSPA4, PIGG, SEC31A, DNAAF11, RFX7, ETV5, MAP7D3, SSR1, PHF20, SENP2, TENT2, DDX20, FICD, WIPF2, RIOK1, SPTLC2, ZNF846, FIP1L1, KLHL20, SMAGP, RP11-155G14.5, OTUD6B

Transcription factor: ZNF597 (zinc finger protein 597)
